GOCC_AZUROPHIL_GRANULE
Mus musculus, MSigDB 2026.2.Mm, GO cellular component

azurophil granule

Exact source: GO:0042582

Members (22):
- Anxa11 (annexin A11)
- AY761185 (cDNA sequence AY761185)
- Defa20 (defensin, alpha, 20)
- Defa21 (defensin, alpha, 21)
- Defa22 (defensin, alpha, 22)
- Defa35 (defensin, alpha, 35)
- Defa38 (defensin, alpha, 38)
- Defa39 (defensin, alpha, 39)
- Defa41 (defensin, alpha, 41)
- Elane (elastase, neutrophil expressed)
- Gns (glucosamine (N-acetyl)-6-sulfatase)
- Hexa (hexosaminidase A)
- Hexb (hexosaminidase B)
- Mpo (myeloperoxidase)
- Nos1 (nitric oxide synthase 1, neuronal)
- Prss57 (serine protease 57)
- Prtn3 (proteinase 3)
- Snap23 (synaptosomal-associated protein 23)
- Stx3 (syntaxin 3)
- Stx7 (syntaxin 7)
- Stxbp2 (syntaxin binding protein 2)
- Vamp8 (vesicle-associated membrane protein 8)
